# bile-salt sulfotransferase activity

Organism: Homo sapiens
Source: Gene Ontology annotations
Aspect: molecular function
Evidence codes: IDA direct assay; IEA electronic annotation

Catalysis of the reaction: 3'-phosphoadenosine 5'-phosphosulfate + taurolithocholate = adenosine 3',5'-bisphosphate + taurolithocholate sulfate.

Genes annotated directly (2):
- SULT2A1 (sulfotransferase family 2A member 1): enables, IDA (has input dehydroepiandrosterone; has output dehydroepiandrosterone sulfate) PMID:1588921; IDA PMID:20102295; IDA PMID:2268288; IEA
- SULT1C3 (sulfotransferase family 1C member 3): enables, IDA PMID:28992322

Identifier: GO:0047704
Synonyms: bile-salt sulphotransferase activity
Parent terms: is a sulfotransferase activity
